Organism: Dictyostelium discoideum
Source: Gene Ontology annotations
Aspect: molecular function
Evidence codes: IEA electronic annotation

Genes annotated directly (1):
- cysA (cystathionine gamma-lyase): enables, IEA

GO term: L-cysteine desulfhydrase activity
Catalysis of the reaction: L-cysteine + H2O = hydrogen sulfide + pyruvate + NH4+ + H+.
Identifier: GO:0080146
Parent terms: is a carbon-sulfur lyase activity
